# MFM223

Organism: Homo sapiens
Source: Harmonizome dataset DepMap CRISPR Gene Dependency
Set type: cell line
Association: gene-cell line associations by sensitivity of cell line to gene knockdown
Measurement: relative cell proliferation

Breast Invasive Ductal Carcinoma cell line (Cancer Dependency Map)

Genes (398):
CRYBG1, CDC42EP3, KCNMA1, ZNF703, CALM2, RAB3GAP1, DEFA4, NETO2, DEFB134, BMI1, PIGP, FGFR2, KAT6B, SPDEF, XKR6, FAM86B2, PIGT, DEFA5, DNASE2, FUCA2, LMAN2, CD46, MSH2, RAB3GAP2, PRSS55,
PPIF, AP3M1, RNF5, ZNF418, ZNF20, ZNF503, CIB3, CALR, TTPA, PIGQ, SLC25A42, THAP10, TBC1D20, ADK, ARHGEF10, SLC35D4, ZNF551, TRPS1, FYTTD1, SSBP4, COMTD1, SIX4, PALS1, SLC6A9, TBX3,
TRAPPC12, IMPDH1, TMEM18, DLGAP2, GATA3, GMIP, RAB3A, DUSP29, FOXA1, CAVIN1, DDX39A, MYOM2, GGH, PIGV, TYW2, CR1L, ZNF606, PIGN, EYA3, PHF8, STPG4, PIGK, GPR15LG, WDR87, CDHR1,
MTA3, GPAA1, EPN2, PIGW, RAD23A, PIGB, CCDC124, YIPF5, JUND, MEF2B, ARMC6, RPEL1, MTRR, SLC47A1, PIGL, FAM167A, IFI30, BLTP1, PGAP2, SFXN2, HDDC3, RAB18, RAB26, PPM1A, TMEM129,
NMRK2, NSD3, ZNF587B, DAND5, FAM114A2, AADACL4, C6orf15, CD300LB, BLCAP, KLF2, PUM2, TASL, ACAA2, FBXO30, COX7A2L, DLG5, IL15, ZBTB7B, LMX1B, NOS1AP, CSRP1, NDST2, CCDC198, PGPEP1, ZFYVE26,
ZNF627, UQCC4, INSL3, GCH1, SFTPA1, CWH43, TRIP11, SHISA7, PIGS, PDZD7, STRN, STK32B, TMEM47, PHF1, KBTBD11, MCRIP2, RBM3, ZBTB9, POTEH, SLC16A1, PIGA, ZNF479, ZSCAN1, TMEM204, ZNF573,
NSG1, TRAPPC2L, UBXN2B, RTN4IP1, IL12RB1, STX10, FAM193B, ZNF705B, MLLT1, ZNF587, SCN1A, MCFD2, POU5F2, ZCWPW2, NCSTN, RING1, CFAP90, USH1G, TMEM190, USP17L13, PIGC, B3GNT3, APH1B, ZW10, PRKCG,
STK16, POLN, TSKS, REX1BD, SLC6A12, UTRN, ADORA1, WDR83OS, PIGH, CREBBP, MSLN, PCM1, TIPE1, KMT2C, DYDC1, ZBTB10, PYGL, PTAR1, STARD8, HERC3, SMIM7, MRGPRD, ESR1, ASPM, ANKS6,
DNAI2, ZBTB34, CIPC, FAM151B, DUSP13B, ANKHD1, SHMT1, TRIP12, PIGY, TRAPPC13, CHAMP1, BRME1, SIPA1L3, IER3IP1, HLA-DMB, PAPSS1, BRPF1, SND1, SH2D4B, ISYNA1, NANOS3, LYST, SEC24B, TMEM184A, NFYA,
NME3, MRGPRX2, RPS6KB2, ANAPC13, ZNF763, SPATA22, ZCCHC17, USF1, TTYH3, ATF5, DPM2, PELI2, SLC9A7, OR4S2, AR, GPBP1, CD300E, HLA-DMA, EPS15L1, EXT2, CLN8, API5, SLC1A4, OR2M3, ZNF417,
OR5T3, JPT2, SLC18A1, CCDC144A, TBC1D16, GRK7, MKLN1, SGPP1, NAGK, FGD1, TMPRSS13, SIVA1, ACAN, TNPO2, DPY19L2, NWD1, IFNA2, CCDC40, TMEM221, LARP4B, FAM229B, NKAPD1, TPSG1, RFXANK, DORIP1,
MCTP1, PAQR4, ZSCAN18, LRMDA, CFAP70, IL1R2, MMRN1, NEURL1, SSX7, WBP1L, UNC119, TMEM38A, DPM1, ENTPD2, ASNS, ZNF135, DLL3, HIGD1B, BARHL1, TCHP, TAF11, PSENEN, NUTM2A, TRIM59, SP1,
TRMT1, CRHBP, EXTL3, CEP85, CD300LD, FBXO42, PIGM, ABCD4, DNAJC19, TDRP, FASTKD1, SIRT1, SGO2, TRIT1, CIMIP5, SOX7, COG5, CTAGE1, SNX22, ZNF343, PSEN1, C19orf25, SHLD1, GALP, RP1L1,
C19orf44, SERPIND1, NET1, SMIM17, ZBTB40, USHBP1, PIGU, FAM3C, METTL25B, MTX2, CCDC74A, UXS1, EXT1, SYT16, FREM3, SAV1, PYCR3, GOLGA2, SGPL1, LEMD2, ATOSA, EIF2AK4, DEFA6, RHBDL1, CLIC4,
CALML4, DEFB135, GPANK1, ENTPD5, CNKSR3, KLF1, HEPH, SAMD8, UVRAG, RAB11FIP3, TOMM7, POLR3D, ANKRD16, CCSER1, ZNF273, TP53I3, EIF4E1B, CLPTM1L, SH3YL1, RNF207, ACYP1, PRCP, UAP1, CCNF, HPCAL1,
SPANXN2, OR56A3, VRK2, ZFX, MMP10, CXXC1, ZNF552, AZIN1, ZFYVE28, HMX1, STEAP1, FBXO21, MSRA, TMED9, AGO3, B3GNT4, TFAP2A, DRC2, POC5, LDB1, POC1A, GLCE, ANKRD30B

Link: https://depmap.org/portal/cell_line/ACH-001819
